Disease: giant axonal neuropathy 2
Species: Xenopus tropicalis
Database: Alliance of Genome Resources disease annotations
Description: An axonal neuopathy that is characterized by distal sensory impairment, lower extremity muscle weakness and atrophy, and giant axonal swelling with neurofilament accumulation, and has material basis in autosomal dominant inheritance of heterozygous mutation in the DDB1- and CUL4-associated factor 8 (DCAF8) gene on chromosome 1q23.
Identifier: DOID:0090069
Synonyms: DCAF8-related condition; GAN2; giant axonal neuropathy 2, autosomal dominant; giant axonal neuropathy, autosomal dominant
Parent terms: is a autosomal dominant disease; is a Giant Axonal Neuropathy
Evidence codes: IEA electronic annotation

Associated genes (1):
- dcaf8 (DDB1 and CUL4 associated factor 8): implicated via orthology, IEA based on DCAF8 (Hsa)
